Organism: Homo sapiens
Source: Harmonizome dataset GAD Gene-Disease Associations
Set type: disease
Association: gene-disease associations curated from genetic association studies
Measurement: genetic association by data aggregation from genome-wide association and other genetic association studies

Genes (14):
IFNAR2 IFNB1 IL10RB IL12RB2 IL18R1 IL1B IL1RN IL2RA IL2RB IL4R IL6 TNF TNFRSF1A TNFRSF1B

Gene set: measles; mumps; rubella
disease cluster belonging to disease group infection (Genetic Association Database)
